ubiquitin-dependent endocytosis
Caenorhabditis elegans, Gene Ontology annotations

Endocytosis of a protein that requires the substrate to be modified by ubiquitination. Several plasma membrane proteins, including cell surface permeases and some receptors, are targeted for internalization by endocytosis, and are thereafter delivered to the vacuole or lysosome, where they are degraded.

Identifier: GO:0070086
Synonyms: ubiquitin-mediated endocytosis
Parent terms: is a endocytosis; is a protein transport; is a protein localization to organelle; is a establishment of protein localization to organelle
Aspect: biological process
Evidence codes: IBA biological aspect of ancestor

Genes annotated directly (1):
- F10D7.5 (NHR domain-containing protein;RING-type E3 ubiquitin transferase): involved in, IBA
